Organism: Homo sapiens
Source: Harmonizome dataset CTD Gene-Disease Associations
Set type: disease
Association: gene-disease associations by manual literature curation
Measurement: association by literature curation

Genes (10):
- TYMS (thymidylate synthetase)
- SSTR2 (somatostatin receptor 2)
- SSTR3 (somatostatin receptor 3)
- CDKN1B (cyclin dependent kinase inhibitor 1B)
- DAXX (death domain associated protein)
- BRAF (B-Raf proto-oncogene, serine/threonine kinase)
- MEN1 (menin 1)
- ATRX (ATRX chromatin remodeler)
- PTHLH (parathyroid hormone like hormone)
- SSTR1 (somatostatin receptor 1)

Set: Neuroendocrine Tumors
Link: http://ctdbase.org/detail.go?type=disease&acc=MESH:D018358
